Organism: Bos taurus
Source: Gene Ontology annotations
Aspect: biological process
Evidence codes: IEA electronic annotation

Genes annotated directly (2):
- WNT4 (Wnt family member 4): involved in, IEA
- STRA6 (signaling receptor and transporter of retinol STRA6): involved in, IEA

GO term: paramesonephric duct development
The process whose specific outcome is the progression of the paramesonephric duct over time, from its formation to the mature structure. Mullerian ducts (or paramesonephric ducts) are paired ducts of the embryo that run down the lateral sides of the urogenital ridge and terminate at the mullerian eminence in the primitive urogenital sinus. In the female, they will develop to form the fallopian tubes, uterus, cervix, and the upper portion of the vagina; in the male, they are lost. These ducts are made of tissue of mesodermal origin.
Identifier: GO:0061205
Synonyms: Mullerian duct development
Parent terms: is a developmental process involved in reproduction; is a tube development; is a animal gross anatomical part developmental process
